Organism: Homo sapiens
Source: ChEA3 tissue library, pancreas
Content: genes co-expressed with the factor in samples of this tissue

Co-expressed genes (300):
ZNF687, SLC52A2, NECAB3, TMEM250, GPAA1, ZNF628, PCNX3, TBL3, THEM6, MAP1S, TRAF7, ZNF696, SCAMP4, AP5B1, SCAF1, INTS1, RP11-958N24.1, ZNF574, PPAN-P2RY11, VPS51, RAVER1, TOR4A, NCLN, HSF1, NELFB,
POR, SACK1H, PELP1, IRF2BP1, THOP1, RPTOR, SPATA2L, ZNF282, ZNF865, PPP1R26, ZFP41, CHPF, PYCR3, MBD3, MEPCE, TBC1D10B, ATG2A, RPUSD1, TSSK6, PKD1P1, DDX54, ZNF668, DHX30, BOP1, ARHGAP39,
TNRC18, GMEB2, ZNF646, TMEM201, TRMT61A, SCRIB, PTPN23, SETD1A, MBOAT7, DGCR2, DOHH, SAMD1, CDAN1, TMEM129, ZNF213, SLC35E4, NAGPA, ABCB8, SLC1A5, CORO1B, ALG12, RXRA, ZNF598, CHERP, SLC25A10,
UNC93B1, SLC4A2, ATAD3A, WDR24, TMEM161A, ATG4D, TAS1R3, NCOR2, PEX14, MED16, TP73, FBXL19, RNF40, MAP3K11, NSUN5, C19orf47, CENPB, SLC33A2, PC, PITPNM1, CLUH, CASKIN2, BCAR1, PEX10, KLHL26,
TTLL12, KIAA2013, RIN1, CELSR1, CDC42EP2, SPTBN2, TUBGCP2, SCAP, LRP5, CHMP1A, DYNC2I2, NAB2, MTG2, KLF16, CACTIN, KATNB1, MED22, GGN, NOC4L, CLN6, HACL2, DNAJC5, PNPLA6, ZBTB45, CLPTM1,
CDIPT, TMEM132A, NAGLU, RPS6KA4, ADRM1, ESRRA, ADAMTSL5, SLC10A3, CIC, ZNF653, ATG9A, SH3GL1, ATP13A2, DUS3L, RELA, E4F1, KLC2, NCDN, ALDH16A1, FAM234A, LEMD2, PLEC, SDF4, RFX1, LMF2,
CLIP2, LRFN4, TAOK2, SPNS1, RNH1, OPLAH, PRPF6, DHX37, GHDC, CLCN7, ORAI1, SLC7A5, POLRMT, LONP1, SGTA, AP2A1, POLD1, GRWD1, TYSND1, MAF1, SLC26A1, FPGS, MED26, WIZ, ZFPL1,
RBM42, RP11-49I11.3, XAB2, ANKRD9, AGRN, STRN4, UPF1, MPND, LAMA5, AXIN1, YDJC, SREBF1, GJD3, CPTP, HGH1, BCL9L, ZNRF2P1, PIEZO1, ITPK1, ZNF512B, BOK, SIX5, SMPD4, B4GALT2, TNK1,
B4GALT7, PPP6R1, BRAT1, CHST14, SLC35H1, MLST8, RRP12, DVL1, FLYWCH1, BCAN, FRMD8, CTU2, RNF187, ZNF768, HPS6, TMEM102, PWWP2B, GLB1L2, JMJD4, EVI5L, NLRX1, LRFN3, TUT1, CICP16, PRR12,
PLCD3, SART1, RCE1, MYBBP1A, TOR2A, IFRD2, PUF60, FBRS, ZNF205, RAB43, ZNF777, SLC27A4, PYCR1, DNAAF5, FAM3A, BUB1B-PAK6, TXNRD2, SLC35C1, TRAF2, WNT7B, LRRC14, REXO1, CTD-2135J3.4, PLOD3, POLD2,
NUMA1, GRINA, NCAPH2, SBF1, PTDSS2, SLC6A9, GNB2, BRF1, SNX8, NR1H2, RP11-1212A22.1, USP19, HCFC1, MLLT1, PTBP1, MGAT4B, C2CD2L, TAF6L, FBXL18, ZNF219, NKPD1, JMJD8, SLC25A22, SLC2A4RG, ACTL10,
RHBDD3, TMEM184B, ZBTB42, GPS1, PDPK2P, WDR81, GALNS, BAG6, NDOR1, TMEM115, ARHGDIA, DPP9, ABCD1, COASY, PIK3R2, ZNF787, GPR137, GCAT, CYBA, TRIM28, BSG, KIF7, AP5Z1, FBXW5, MON1A

Transcription factor: TIGD5 (tigger transposable element derived 5)
